Organism: Homo sapiens
Source: Harmonizome dataset CCLE Cell Line Gene Expression Profiles
Set type: cell line
Association: gene-cell line associations by differential expression of gene across cell lines
Measurement: gene expression by microarray

High expression (156):
KRTAP2-2, RTL3, LOC100505727, PLPP4, SLC16A2, TAF9B, CNN1, PSG1, TFE3, ABHD12, KRABD4, HCN4, LINC02915, HLF, PDE10A, PSG9, KISS1, KIF4A, CENPI, MOSPD1, CDK15, CUL4B, NXT2, PGK1, RTL8A,
TRIM55, NREP, TRIM58, BNIP3, CSTF2, LACTB, PSG3, CFAP58, PDZD11, CCDC190, LAMP2, KLHL4, NEXN-AS1, PSG2, SH3BP4, HCCS, RPP30, ILDR2, MUSK, LAS1L, DDO, JMJD6, COX7B2, FZD2, MIR210HG,
PGM3, PBDC1, KRTAP4-8, TMEM14C, ARSI, UBE2A, C1GALT1C1, POFUT4, POTEKP, MAP7D3, PQBP1, CCDC22, NSAP11, PIN1P1, SLC22A4, UBTD1, PCDHGB5, ROBO4, RWDD2A, WFDC3, EIF5A2, VGLL2, PSG11, RTL8C, GPKOW,
GRIN2A, MEA1, ANKRD1, UPRT, MMP24, TMEM14B, NGF, NTMT1, MYH9, XIRP2, GLIPR1, SLC18A3, MAGT1, ERCC6L, TUBGCP2, PAX6, ORC3, FRMPD4, UQCC1, SLC9A6, SH3RF2, CEP250, UGCG, RWDD1, C11orf68,
NLRP10, MRPL18, CPA4, SYNJ2, NMT2, WFS1, GLRX3, NELFE, CUTA, HDAC8, AOX1, SIM1, SFRP1, SLC25A14, DAPK3, KIF18A, MRPL14, GRIN3B, CHRDL1, PLIN2, PRPS1, C5orf46, PSG4, FKBP15, RANGAP1,
ZNF560, CCHCR1, TCEAL4, IPMK, SLC16A3, LOC100506895, LOC440028, PLA2G4C, ROS1, NOG, LOC100505942, INGX, LINC02901, ACTR1A, LINC01561, DCBLD1, LOC100507311, PPP2R5D, HAUS7, PSMD10, HPRT1, PDE1C, TSPAN4, SERTAD4-AS1, SLC2A8,
COL13A1, GDNF, NPPB, PGBD3, MCRIP1, GFRA1

Low expression (179):
SPMIP9, TREML4, ZNF862, TP53I13, AOC4P, CCDC120, MYL11, SDHAF1, C15orf62, C8orf58, TRAV36DV7, PCOLCE, MREG, OR7C2, PNKP, NEB, UBE2D3, TFF3, MAFG-AS1, ANKRD46, RSL1D1, LINC00421, EPO, NELL2, MMEL1,
HTR1A, LOC100507291, ZPLD1, LOC100507316, TPH1, CETN1, MYL1, ATAD3B, CR2, DBIL5P2, SLC45A2, DNAI2, GABRA2, NTN3, ANKRD17, RNF112, DDHD2, ARID1A, PPA2, MYO1A, NRAD1, ENTPD2, GP1BA, LOC100506207, EPPIN,
C12orf57, RXFP1, SLC46A1, MFSD6L, CCDC57, AP1AR, LOC284294, FASN, FBXW4P1, KRT38, ULK3, SPATA46, PRX, PGF, SIGLECL1, HRG, RNASE6, LRRC8B, FBXO41, MYH7B, LOC100652824, PTGDR, B4GALT3, GSTP1, COX19,
KLHL32, SEMA3G, SPOCK2, LRRC36, KLHL8, UGT2B15, F10, SRC, AGL, KRT76, JPH3, EPN2, LIX1, CSN1S2AP, GABRR3, OR1F1, POPDC1-AS1, CHD2, CEACAM6, IGHV3-9, NUDT16L2P, TKFC, PRELID3A, LUZP4, CRMA,
C19orf73, LOC340357, SPRR2G, FAM81A, N4BP2, BHLHE23, MPO, TM2D1, CLYBL, CAPN12, C1orf162, LOC100505564, PTPN18, CDRT15L2, ZNF784, TRAPPC9, LOC100505835, MAP1LC3C, ZNF783, TTC23L, DICER1-AS1, BAG4, MTX2, TSPAN13, DNAAF3,
LOC100506497, TMEM163, TM4SF20, IGLV4-60, TMEM229B, PLIN4, AFF1, CTSK, PHOX2B, RCHY1, SMIM19, GRM8, REG3G, TSNARE1, PIPOX, ATXN7L2, PYY, SELENOW, CRYBA1, DCT, RETNLB, LRFN4, TSPAN11, NSD3, COX18,
SLC39A12, POLB, ICMT-DT, RAB26, PCYOX1L, F12, EXOC3L4, SNX22, PRODH2, SMARCA5, SPP2, USH1C, BCAM, SPATA3, TSPAN33, RGS19, AK8, TBCK, MST1, RNF170, PRPF38B, AXIN1, ERMAP, ITGAX, REEP4,
ATP1A1-AS1, NAPG, USP29, OR11A1

Gene list: SNU423
